Organism: Homo sapiens
Source: Enrichr library Elsevier Pathway Collection
Set type: genes taking part in a curated pathway
Resource: http://www.transgene.ru/disease-pathways/

Genes (22):
CASP1, CDH1, ECM1, FOS, IL33, IRAK1, IRAK4, JUN, MAP2K3, MAP2K6, MAP3K7, MAPK14, MYD88, NFKBIA, NLRP3, PPARG, PYCARD, TLR2, TLR4, TLR5, TNF, TRAF6

Set: Epithelial Cell in the Innate Immune Response in Ulcerative Colitis
